Organism: Homo sapiens
Source: Biocyc, Enrichment Map gene sets

Genes (2):
ENPP2, TMEM86B

Pathway: plasmalogen degradation
Identifier: PWY-7783
